# L-leucine transport

Organism: Macaca mulatta
Source: Gene Ontology annotations
Aspect: biological process
Evidence codes: IBA biological aspect of ancestor; IEA electronic annotation

The directed movement of L-leucine, 2-amino-4-methylpentanoic acid, into, out of or within a cell, or between cells, by means of some agent such as a transporter or pore.

Genes annotated directly (2):
- SLC6A15 (solute carrier family 6 member 15): involved in, IBA; IEA
- SLC6A17 (solute carrier family 6 member 17): involved in, IBA

Genes annotated directly: involved in, IEA (8):
- LLGL2 (LLGL scribble cell polarity complex component 2)
- SLC3A2 (solute carrier family 3 member 2)
- SLC43A1 (solute carrier family 43 member 1)
- SLC43A2 (solute carrier family 43 member 2)
- SLC7A5 (solute carrier family 7 member 5)
- SLC7A6 (solute carrier family 7 member 6)
- SLC7A7 (solute carrier family 7 member 7)
- SLC7A8 (solute carrier family 7 member 8)

Further genes annotated to more specific terms (1):
- SLC7A4 (solute carrier family 7 member 4)

Identifier: GO:0015820
Parent terms: is a branched-chain amino acid transport; is a neutral amino acid transport; is a L-amino acid transport
Child terms with annotated genes: L-leucine import across plasma membrane (4)
